# ear development

Organism: Macaca mulatta
Source: Gene Ontology annotations
Aspect: biological process
Evidence codes: IEA electronic annotation

The process whose specific outcome is the progression of the ear over time, from its formation to the mature structure. The ear is the sense organ in vertebrates that is specialized for the detection of sound, and the maintenance of balance. Includes the outer ear and middle ear, which collect and transmit sound waves; and the inner ear, which contains the organs of balance and (except in fish) hearing. Also includes the pinna, the visible part of the outer ear, present in some mammals.

Genes annotated directly: involved in, IEA (4):
ECE1, GATA3, HMX3, STRA6

Further genes annotated to more specific terms (71):
AP3D1 TMIE EDNRA TBX2 SOD1 TSKU ATP2B2 ATP6V1B1 EPHB2 CHD7 KCNQ1 SIX1 SLC30A4 LHX3 STOX1 NIPBL HOXA1 NEUROG1 IFT88 TBX3 GRXCR1 TGFB2 SOX9 ATP8B1 OSR1
COL2A1 EYA4 MYO3B BLOC1S6 ADAM10 PCDH15 CLRN2 TIFAB NEUROD1 MYO6 GSC ROR1 WHRN MSX1 TPRN MCM2 SLC4A7 GJB2 GABRB3 USH1C SPARC EYA1 GABRA5 JAG2 OTOL1
OTOP1 ATP8A2 TTC39C USH2A GABRB2 OC90 NOG PI4KB EPHA4 PAFAH1B1 HPN ZIC3 JAG1 PAX8 POU3F4 PTPN11 SOBP NECTIN3 LRIG1 NECTIN1 PLS1

Identifier: GO:0043583
Synonyms: hearing organ development
Parent terms: is a sensory organ development
Child terms with annotated genes: ear morphogenesis (35); inner ear development (65)
